Gene list: N-Glycan antennae elongation
Species: Homo sapiens
Database: Harmonizome dataset Reactome Pathways 2014
Link: http://www.reactome.org/PathwayBrowser/#/R-HSA-975577
Set type: pathway

Genes (15):
- B4GALT1 (beta-1,4-galactosyltransferase 1)
- ST8SIA6 (ST8 alpha-N-acetyl-neuraminide alpha-2,8-sialyltransferase 6)
- ST8SIA3 (ST8 alpha-N-acetyl-neuraminide alpha-2,8-sialyltransferase 3)
- B4GALT5 (beta-1,4-galactosyltransferase 5)
- B4GALT2 (beta-1,4-galactosyltransferase 2)
- MGAT4B (alpha-1,3-mannosyl-glycoprotein 4-beta-N-acetylglucosaminyltransferase B)
- B4GALT6 (beta-1,4-galactosyltransferase 6)
- ST8SIA2 (ST8 alpha-N-acetyl-neuraminide alpha-2,8-sialyltransferase 2)
- B4GALT3 (beta-1,4-galactosyltransferase 3)
- MGAT5 (alpha-1,6-mannosylglycoprotein 6-beta-N-acetylglucosaminyltransferase)
- MGAT4C (MGAT4 family member C)
- B4GALT4 (beta-1,4-galactosyltransferase 4)
- MGAT4A (alpha-1,3-mannosyl-glycoprotein 4-beta-N-acetylglucosaminyltransferase A)
- ST3GAL4 (ST3 beta-galactoside alpha-2,3-sialyltransferase 4)
- ST6GAL1 (ST6 beta-galactoside alpha-2,6-sialyltransferase 1)
